Alexidine dihydrochloride
Homo sapiens, DSigDB

Evidence: PubChem bioassay activity

Targets (8):
- ABCB1 (ATP binding cassette subfamily B member 1)
- GMNN (geminin DNA replication inhibitor): Potency 11.8856 uM
- AR (androgen receptor): Potency 16.7855 uM
- TDP1 (tyrosyl-DNA phosphodiesterase 1): Potency 11.8856 uM
- TP53 (tumor protein p53): Potency 15.8489 uM
- PTGER2 (prostaglandin E receptor 2)
- USP1 (ubiquitin specific peptidase 1): Potency 22.3872 uM
- CYP19A1 (cytochrome P450 family 19 subfamily A member 1): Potency 18.8336 uM
